Organism: Homo sapiens
Source: Enrichr library ARCHS4 Kinases Coexp
Set type: genes whose expression correlates most with the named gene across public RNA-seq samples
Resource: http://amp.pharm.mssm.edu/archs4

Genes (299):
PALD1, ITGAX, CALHM2, GPR84, FTH1, C3AR1, PLEKHM2, ADCY7, SLC36A1, CST3, LGMN, CTSB, SLC16A3, FCGR2B, SLC8B1, TNS3, CYBA, CD68, BCL3, SLC49A3, ICAM1, PTAFR, CTSD, TNFSF13, NPC2,
CH507-9B2.1, VSIG4, ARHGAP4, FCGR3A, LAMP1, SRC, SLC11A1, PLXDC2, NLRC4, ADAP2, GRB2, ZNF710, ADA2, SIGLEC9, PLEKHO2, GAA, DENND3, PRKCD, FGR, LAPTM5, TYROBP, CYFIP1, SEMA6B, PLCB2, ENG,
ADORA3, TGFB1, PIK3R5, GPNMB, TOM1, ADGRE1, LILRB1, MYO9B, GRN, CSF2RA, PSAP, USF2, ITGB2, SIGLEC7, STX11, RHBDF2, SQOR, CD53, CD86, NAGA, SH3BP2, CCL7, RAPGEF1, CPVL, JDP2,
LST1, IFNGR2, LILRB5, OLFML2B, EHBP1L1, PLXND1, PLD3, TCIRG1, NCF2, MERTK, FAM20C, CREG1, TMEM127, KIAA0930, HLA-DMB, MMP19, MSR1, SIGLEC10, CAMK1, TICAM1, PDE4A, SLC2A6, PIK3AP1, TMEM51, TFEC,
OSCAR, ARRB2, PI4K2A, ARAP1, PLAUR, RENBP, LRRC25, FKBP15, IRF5, RPS6KA1, CARD9, HK3, MAFB, GPX1, FCGR1A, SBNO2, SIGLEC1, TLR2, AIF1, CYBB, TNFRSF1B, TNIP1, PLEKHO1, PTPRJ, VASH1,
CTSH, PNPLA6, GBGT1, RAB5C, CCR1, GPR34, TWF2, NCKAP1L, KCTD12, FCGR2C, SH3BP1, MPEG1, ADGRE4P, CCR5, AP1B1, FTL, TBXAS1, PILRA, MS4A4A, FMNL1, CXCL16, APBB1IP, HCK, LILRB4, PPM1M,
P2RY6, MS4A6A, HLA-DRB1, NFKBIE, VAV1, TNFRSF14, STK40, METRNL, RNASET2, C5AR1, GPR68, IGSF6, VASP, COL23A1, RGL1, RAB3IL1, PTPRE, KCNK13, IL17RA, MAN2B1, ACP5, MOB3C, FLVCR2, ADGRE2, SLC31A2,
NRROS, SLC37A2, ZMYND15, LHFPL2, ACP2, ARHGAP31, RHOG, FGD2, ABR, LYN, ABCD1, GNAI2, GM2A, OLR1, MFSD1, PPARD, NR1H3, GRINA, LACC1, SAMHD1, FCGRT, SPI1, SH3TC1, RELT, NINJ1,
CX3CR1, TPP1, OGFR, CEBPB, CD180, NPL, RIN3, TMIGD3, STXBP2, PLA2G7, CCL2, STAB1, MS4A7, TRPM2, MMP14, FCGR1CP, CTSL, CXCL3, WDR81, IL10RA, CD163L1, MMP9, CD84, TNFAIP2, HLX,
AOAH, IL13RA1, CD300C, ZNF385A, TREM2, ARHGAP30, FCGR1BP, LGALS9, TMEM86A, KCNN4, KCNQ1, TYMP, C1QC, SLAMF8, MSC, PFKFB3, EFHD2, LILRB2, CLCN7, C1QA, CTSS, SEMA4A, CAPG, SNX8, CTSZ,
TLR4, FHOD1, CYTH4, DOCK4, PPP1R18, LILRA6, RNASE1, CHST11, HCLS1, SLC15A3, CD4, C1QB, IFI30, PTPN6, DOCK2, HEXB, SLC43A2, FUCA1, FOLR2, FCER1G, THEMIS2, FERMT3, THBD, ATP6V1B2, LAIR1,
SPP1, UNC93B1, FPR3, ITGAM, MRC1, MGAT1, SIRPA, CD163, ABHD12, CMKLR1, EMILIN2, CD14, CLEC5A, PARVG, SLC46A2, AMPD3, HMOX1, KCNAB2, RNASE6, SLC7A7, RAB7B, VMO1, SPHK1, GMIP

Gene set: CSF1R human kinase ARCHS4 coexpression
